Organism: Mus musculus
Source: SMPDB, Enrichment Map gene sets
Note: members projected from human orthologs

Genes (25):
- Pomc (pro-opiomelanocortin-alpha)
- Atp1a3 (ATPase, Na+/K+ transporting, alpha 3 polypeptide)
- Slc6a4 (solute carrier family 6 (neurotransmitter transporter, serotonin), member 4)
- Cacnb1 (calcium channel, voltage-dependent, beta 1 subunit)
- Drd1 (dopamine receptor D1)
- Atp1a2 (ATPase, Na+/K+ transporting, alpha 2 polypeptide)
- Htr1a (5-hydroxytryptamine (serotonin) receptor 1A)
- Atp1b3 (ATPase, Na+/K+ transporting, beta 3 polypeptide)
- Slc6a2 (solute carrier family 6 (neurotransmitter transporter, noradrenalin), member 2)
- Grin1 (glutamate receptor, ionotropic, NMDA1 (zeta 1))
- Cacna1a (calcium channel, voltage-dependent, P/Q type, alpha 1A subunit)
- Atp1b1 (ATPase, Na+/K+ transporting, beta 1 polypeptide)
- Oprm1 (opioid receptor, mu 1)
- Atp1b2 (ATPase, Na+/K+ transporting, beta 2 polypeptide)
- Kcnd2 (potassium voltage-gated channel, Shal-related family, member 2)
- Chrna4 (cholinergic receptor, nicotinic, alpha polypeptide 4)
- Grin2a (glutamate receptor, ionotropic, NMDA2A (epsilon 1))
- Slc6a3 (solute carrier family 6 (neurotransmitter transporter, dopamine), member 3)
- Cacna2d2 (calcium channel, voltage-dependent, alpha 2/delta subunit 2)
- Scn1b (sodium channel, voltage-gated, type I, beta)
- Pcsk2 (proprotein convertase subtilisin/kexin type 2)
- Atp1a1 (ATPase, Na+/K+ transporting, alpha 1 polypeptide)
- Scn10a (sodium channel, voltage-gated, type X, alpha)
- Adra1a (adrenergic receptor, alpha 1a)
- Chrnb2 (cholinergic receptor nicotinic beta 2 subunit)

Pathway: Levorphanol Action Pathway
Identifier: SMP0000673
